extrinsic component of external side of plasma membrane (GO:0031232)
Rattus norvegicus, miEAA, GO Annotations indirect mature

microRNAs (1):
rno-miR-195-5p
